aralkylamine N-acetyltransferase activity
Aspergillus nidulans FGSC A4, Gene Ontology annotations

Catalysis of the reaction: a 2-arylethylamine + acetyl-CoA = an N-acetyl-2-arylethylamine + CoA + H+.

Identifier: GO:0004059
Parent terms: is a N-acetyltransferase activity
Aspect: molecular function
Evidence codes: IBA biological aspect of ancestor

Genes annotated directly (1):
- ANIA_05866 (polyamine acetyltransferase): enables, IBA
